Phenotype: failure of sternum ossification
Species: Mus musculus
Database: Mouse Genome Informatics, Mammalian Phenotype annotations of single-gene genotypes
Description: failure to initiate or a block in the process of the formation of the sternum bone by the replacement of cartilage tissue with mineralized bone
Identifier: MP:0008278
Parent terms: is a failure of endochondral bone ossification; is a abnormal sternum ossification

Genes whose perturbation gives this phenotype (4):
- Nsd2 (nuclear receptor binding SET domain protein 2): Nsd2<tm1Ykan>/Nsd2<tm1Ykan> PMID:19483677
- Fgfr3 (fibroblast growth factor receptor 3): Fgfr3<tm4.1Cxd>/Fgfr3<+> PMID:10861287
- Foxc1 (forkhead box C1): Foxc1<ch>/Foxc1<ch>; Foxc1<ch>/Foxc1<ch> PMID:25808752
- Mef2c (myocyte enhancer factor 2C): Mef2c<tm1Eno>/Mef2c<+> PMID:17336904
